primary ciliary dyskinesia 35
Rattus norvegicus, Alliance of Genome Resources disease annotations

A primary ciliary dyskinesia that is characterized by autosomal recessive inheritance with absent outer dynein arms, immotile cilia, variable occurence of laterality defects and recurrent upper and lower respiratory infections and has material basis in homozygous mutation in the TTC25 gene on chromosome 17q21.

Identifier: DOID:0110620
Synonyms: CILD35; ODAD4-RELATED CONDITION; primary ciliary dyskinesia 35 with or without situs inversus
Parent terms: is a primary ciliary dyskinesia
Evidence codes: IEA electronic annotation

Associated genes (1):
- Odad4 (outer dynein arm docking complex subunit 4): implicated via orthology, IEA based on ODAD4 (Hsa), Odad4 (Mmu)
